G protein-coupled GABA receptor activity (GO:0004965)
Homo sapiens, miEAA, GO Annotations indirect mature

microRNAs (53):
hsa-miR-106b-5p, hsa-miR-124-3p, hsa-miR-1271-5p, hsa-miR-129-5p, hsa-miR-1303, hsa-miR-144-5p, hsa-miR-17-5p, hsa-miR-182-5p, hsa-miR-193b-5p, hsa-miR-197-3p, hsa-miR-203a-3p, hsa-miR-20a-5p, hsa-miR-20b-5p, hsa-miR-26b-5p, hsa-miR-3187-3p, hsa-miR-335-5p, hsa-miR-34a-5p, hsa-miR-34c-5p, hsa-miR-3612, hsa-miR-3663-5p, hsa-miR-3680-3p, hsa-miR-378a-5p, hsa-miR-3915, hsa-miR-3928-3p, hsa-miR-411-5p,
hsa-miR-4435, hsa-miR-4443, hsa-miR-449a, hsa-miR-449b-5p, hsa-miR-450b-5p, hsa-miR-4635, hsa-miR-4701-5p, hsa-miR-4716-5p, hsa-miR-4747-3p, hsa-miR-4755-3p, hsa-miR-4781-3p, hsa-miR-4795-5p, hsa-miR-483-5p, hsa-miR-5008-5p, hsa-miR-507, hsa-miR-519d-3p, hsa-miR-548au-3p, hsa-miR-548s, hsa-miR-557, hsa-miR-588, hsa-miR-599, hsa-miR-6131, hsa-miR-650, hsa-miR-6832-5p, hsa-miR-7150,
hsa-miR-7847-3p, hsa-miR-93-5p, hsa-miR-96-5p
